Organism: Macaca mulatta
Source: Gene Ontology annotations
Aspect: molecular function
Evidence codes: IEA electronic annotation

Genes annotated directly (1):
- CTCF (CCCTC-binding factor): enables, IEA

Further genes annotated to more specific terms (4):
AHDC1, MSL2, PCBP2, RUVBL2

GO term: chromatin loop anchoring activity
Bridging together two DNA loop anchors together, maintaining a chromatin loop.
Identifier: GO:0140587
Synonyms: chromosomal loop binding; DNA loop binding
Parent terms: is a chromatin DNA binding; is a DNA-DNA tethering activity
Child terms with annotated genes: promoter-enhancer loop anchoring activity (4)
